prion disease
Rattus norvegicus, Rat Genome Database disease ontology annotations

A brain disease that is characterized by brain damage resulting from the abnormal folding, clumping and accumulation of cellular proteins in the brain induced by prion proteins.

Identifier: DOID:649
Synonyms: Prion-Associated Disorders; prion disease pathway; prion diseases; Prion Induced Disorder; Prion-Induced Disorders; Prion Protein Disease
Parent terms: is a neurodegenerative disease; is a Central Nervous System Infections; is a brain disease
Child terms with annotated genes: fatal familial insomnia (3); Huntington's disease-like 1 (1); Creutzfeldt-Jakob disease (27); Gerstmann-Straussler-Scheinker syndrome (1); scrapie (18); kuru (1); Spongiform Encephalopathy with Neuropsychiatric Features (1)
Evidence codes: IEP expression pattern; ISO sequence orthology

Genes annotated directly (13):
- Bax (BCL2 associated X, apoptosis regulator): ISO PMID:15618403
- Bcl3 (BCL3, transcription coactivator): severity, ISO PMID:17573907
- Prnp (prion protein): ISO from ClinVar PMID:10050890; ISO from CTD PMID:11701772
- Cx3cl1 (C-X3-C motif chemokine ligand 1): IEP PMID:11870871
- Notch1 (notch receptor 1): ISO PMID:15640354
- Nfkb2 (nuclear factor kappa B subunit 2): ISO PMID:17573907
- Ppia (peptidylprolyl isomerase A): exacerbates, ISO PMID:31181281
- Plau (plasminogen activator, urokinase): ISO PMID:19459212
- Cebpa (CCAAT/enhancer binding protein alpha): ISO PMID:23392676
- Nfkb1 (nuclear factor kappa B subunit 1): severity, ISO PMID:17573907
- Cx3cr1 (C-X3-C motif chemokine receptor 1): IEP PMID:11870871
- Plaur (plasminogen activator, urokinase receptor): ISO PMID:19459212
- Sod1 (superoxide dismutase 1): disease progression, ISO PMID:18559949; ISO PMID:23349894

Further genes annotated to more specific terms (40):
- Ccr1 (C-C motif chemokine receptor 1)
- Cr2 (complement C3d receptor 2)
- Cped1 (cadherin-like and PC-esterase domain containing 1)
- Cd209a (CD209a molecule)
- Krt73 (keratin 73)
- Nefl (neurofilament light chain)
- Mapt (microtubule-associated protein tau)
- Negr1 (neuronal growth regulator 1)
- Stat1 (signal transducer and activator of transcription 1)
- Casp9 (caspase 9)
- Srd5a3 (steroid 5 alpha-reductase 3)
- Gucy1b1 (guanylate cyclase 1 soluble subunit beta 1)
- Ccl5 (C-C motif chemokine ligand 5)
- Il1a (interleukin 1 alpha)
- Serpina3m (serpin family A member 3M)
- Jak2 (Janus kinase 2)
- Ctss (cathepsin S)
- Atf6 (activating transcription factor 6)
- Tubb2a (tubulin, beta 2A class IIa)
- Snca (synuclein alpha)
- Klrc2 (killer cell lectin like receptor C2)
- Slc6a4 (solute carrier family 6 member 4)
- Aldh1a1 (aldehyde dehydrogenase 1 family, member A1)
- RT1-Bb (RT1 class II, locus Bb)
- Casp3 (caspase 3)
- Ptgs2 (prostaglandin-endoperoxide synthase 2)
- S100b (S100 calcium binding protein B)
- Stx1a (syntaxin 1A)
- Snora16b (small nucleolar RNA, H/ACA box 16B)
- Ptgs1 (prostaglandin-endoperoxide synthase 1)
- Mir146a (microRNA 146a)
- Stat3 (signal transducer and activator of transcription 3)
- Nefh (neurofilament heavy chain)
- Ywhag (tyrosine 3-monooxygenase/tryptophan 5-monooxygenase activation protein, gamma)
- Spp1 (secreted phosphoprotein 1)
- Serpina3n (serpin family A member 3N)
- Pdia3 (protein disulfide isomerase family A, member 3)
- Galc (galactosylceramidase)
- Msl3l2 (male-specific lethal 3-like 2)
- Eif2ak2 (eukaryotic translation initiation factor 2-alpha kinase 2)
